B cell, Sciatic nerve
Mus musculus, CellMarker 2.0

Cell Ontology: CL:0000236
Papers: Mesenchymal Precursor Cells in Adult Nerves Contribute to Mammalian Tissue Repair and Regeneration. Cell stem cell 2019 (PMID 30503141) | Pathogenic TNF-α drives peripheral nerve inflammation in an Aire-deficient model of autoimmunity. Proceedings of the National Academy of Sciences of the United States of America 2022 (PMID 35058362)
Tissue: Sciatic nerve
Condition: normal

Marker genes (6):
- Bank1 (B cell scaffold protein with ankyrin repeats 1): experiment (PMID 30503141)
- Cd19 (CD19 antigen): experiment (PMID 35058362)
- Cd79a (CD79A antigen (immunoglobulin-associated alpha)): experiment (PMID 35058362)
- Cd79b (CD79B antigen): experiment (PMID 35058362)
- Ighm (immunoglobulin heavy constant mu): experiment (PMID 35058362)
- Ms4a1 (membrane-spanning 4-domains, subfamily A, member 1): experiment (PMID 30503141, 35058362)
